# POU1F1

Organism: Homo sapiens
Source: Harmonizome dataset Pathway Commons Protein-Protein Interactions
Set type: interacting protein
Association: protein-protein associations from low-throughput or high-throughput protein-protein interaction data
Measurement: association by data aggregation

POU class 1 homeobox 1. This gene encodes a member of the POU family of transcription factors that regulate mammalian development. The protein regulates expression of several genes involved in pituitary development and hormone expression. Mutations in this genes result in combined pituitary hormone deficiency. Multiple transcript variants encoding different isoforms have been found for this gene. [provided by RefSeq, Jul 2008] (NCBI Entrez Gene Database, 5449)

Genes (14):
CEBPD CREBBP ETS1 GATA2 JUN MED1 NCOR1 NR1I2 NR1I3 NR3C1 PITX1 PPARA PPARG VDR

Link: http://www.ncbi.nlm.nih.gov/gene/5449
